# regulation of COPII vesicle uncoating

Organism: Gallus gallus
Source: Gene Ontology annotations
Aspect: biological process
Evidence codes: IEA electronic annotation

Any process that modulates the frequency, rate or extent of COPII vesicle uncoating, the process in which COPII vesicle coat proteins are disassembled, and released.

Genes annotated directly (1):
- SHISA5 (shisa family member 5): involved in, IEA

Identifier: GO:0090111
Parent terms: is a regulation of protein-containing complex disassembly
Regulates: regulates COPII vesicle uncoating
